Set: spinal cord oligodendrocyte cell differentiation (GO:0021529)
Species: Danio rerio
Database: FishEnrichr library GO Biological Process GeneRIF
Set type: genes linked to the term through PubMed papers that mention both

Genes (12):
elocb, enpp2, fbxw7, gle1, hmgcs1, ihhb, kif11, leo1, lingo1b, pes1, tcf3a, tgfb1a
